Histidine iModulon
Escherichia coli K-12 MG1655, iModulonDB, dataset modulome

Regulator: His-tRNA+DksA
Function: Histidine biosynthesis
Category: Amino Acid Metabolism
Overlap with the known regulon: precision 100%, recall 100%
Method: independent component analysis of an RNA expression compendium
Expression variance explained: 0.33%

Member genes:
- hisG (b2019): ATP phosphoribosyltransferase [Nucleotide transport and metabolism]
- hisD (b2020): histidinal/histidinol dehydrogenase [Amino acid transport and metabolism]
- hisC (b2021): histidinol-phosphate aminotransferase [Amino acid transport and metabolism]
- hisB (b2022): imidazoleglycerol-phosphate dehydratase/histidinol-phosphatase [Amino acid transport and metabolism]
- hisH (b2023): imidazole glycerol phosphate synthase subunit HisH [Amino acid transport and metabolism]
- hisA (b2024): 1-(5-phosphoribosyl)-5-[(5-phosphoribosylamino)methylideneamino]imidazole-4-carboxamide isomerase [Amino acid transport and metabolism]
- hisF (b2025): imidazole glycerol phosphate synthase subunit HisF [Amino acid transport and metabolism]
- hisI (b2026): putative bifunctional phosphoribosyl-AMP cyclohydrolase/phosphoribosyl-ATP pyrophosphatase [Nucleotide transport and metabolism]
